MP_ABNORMAL_PURKINJE_CELL_SIZE
Mus musculus, MSigDB 2026.2.Mm, Mammalian Phenotype Ontology

any anomaly in the size of the inhibitory neurons located at the interface of the molecular and internal granule layers of the cerebellar cortex

Exact source: MP:0014326

Members (14):
Atxn3, Atxn7, Btbd9, Cacna1a, Cacna2d2, Crybb2, Dpysl5, Fa2h, Galt, Gas1, Myh10, Phyhipl, Pura, Rora
